# impaired muscle regeneration

Organism: Mus musculus (genes given as human orthologs)
Source: Harmonizome dataset MPO Gene-Phenotype Associations
Set type: phenotype
Association: gene-phenotype associations from phenotyping studies of knockout mice
Measurement: association by various assays depending on phenotype

inability, defects in ability or delayed ability to repair muscle after injury or disease (Mammalian Phenotype Ontology, MP_0013160)

Genes (10):
PLAU, IFNG, WFIKKN1, FOXJ3, MAMSTR, CEBPB, NACA, TRIM32, WFIKKN2, POPDC1

Link: http://www.informatics.jax.org/searches/Phat.cgi?id=MP:0013160
